Organism: Homo sapiens
Source: Enrichr library Enrichr Users Contributed Lists 2020
Set type: gene lists contributed by users
Resource: https://maayanlab.cloud/Enrichr

Genes (254):
ACACA, AIFM1, ALAD, ARAF, ARF3, ARF4, ATAD3A, ATAD3B, ATAD3C, ATP1A1, ATP2A2, ATXN2L, BAG2, BRAF, C1QBP, CAD, CALU, CCDC80, CCT2, CCT3, CCT4, CCT5, CCT6A, CCT7, CCT8,
CDC37, CDC42, CHCHD4, CKAP4, CKB, CLPB, CLTC, COXFA4, CPVL, CUL1, DDB1, DDX3X, DDX5, DHX33, DHX9, DMD, DNAH3, DNAJA1, DNAJA2, DNAJA3, DNAJB11, DNAJC10, DSG1, DSP, DYNLL1,
EEF1A1, EEF1A1P5, EEF2, EIF4A2, EMD, ENY2, EXO1, FAR1, FASN, FAU, FBL, FKBP5, FKBP8, FLNA, GAPDH, GLUD1, GLUD2, GNA12, GNAI3, GNAS, GNB1, HACL2, HAX1, HBB, HBD,
HIGD1A, HNRNPA2B1, HNRNPAB, HNRNPF, HNRNPH1, HNRNPH3, HNRNPK, HRAS, HRNR, HSP90AA1, HSP90AA4P, HSP90AB1, HSP90AB3P, HSP90B1, HSP90B2P, HSPA4, HSPA5, HSPD1, HSPH1, IRS4, KEAP1, KIF15, KRAS, LDHA, LGALS3BP,
LONP1, LRRTM2, LRTM3, LYZ, MAD2L1, MAP2K1, MASP1, MASP2, MAZ, MCCC1, MCCC2, MMS19, MYH10, MYH9, MYL12A, MYL12B, MYL6, MYO5A, NAP1L1, NDUFA5, NEFH, NME1, NOP58, NRAS, NTPCR,
PCBP1, PCBP2, PFDN1, PFDN2, PGAM5, PHB2, PHGDH, PKM, PLS3, POLDIP3, POLR2B, PPP2CA, PPP2R1A, PPP2R2A, PRAF2, PRDX1, PRDX2, PRDX3, PRDX4, PREPL, PRKDC, PRPF19, PRSS1, PRSS2, PRSS3,
PRSS3P2, PSMA1, PSMA5, PSMA7, PSMB2, PSMC1, PSMC2, PSMD2, PTGES3, RAF1, RBBP7, RCN2, RHOT1, RHOT2, RPAP1, RPL12, RPL13, RPL17, RPL21, RPL22, RPL23A, RPL24, RPL26, RPL26L1, RPL27,
RPL27A, RPL37A, RPL37AP8, RPL38, RPS10, RPS14, RPS15A, RPS16, RPS17, RPS19, RPS23, RPS25, RPS26, RPS26P11, RPS27, RPS27L, RPS28, RPS29, RPS3, RPS3A, RPS5, RPS9, RUVBL1, RUVBL2, SDF4,
SEC13, SEC63, SF3B3, SFN, SKP1, SLC1A3, SLC25A1, SLC25A12, SLC25A13, SLC25A3, SLC25A4, SLC25A5, SSR1, SYNE2, TBC1D4, TCP1, TECR, TICRR, TIMM13, TIMM50, TIMM8A, TIMM8B, TMEM67, TPM3, TRABD,
TRAP1, TRIM28, TTN, TUBB6, TUFM, TXN, UBB, UGGT1, UGGT2, USP11, USP9X, UTP6, VDAC1, VDAC2, VDAC3, VIM, WDR6, WRNIP1, XPNPEP3, YBX1, YME1L1, YWHAB, YWHAE, YWHAG, YWHAH,
YWHAQ, YWHAZ, ZC3H11A, ZC3H11B

Gene set: steffi, dataset: 3ylxv
